Set: DG(20:1n9/0:0/22:6n3)
Species: Homo sapiens
Database: Harmonizome dataset HMDB Metabolites of Enzymes
Link: http://www.hmdb.ca/metabolites/HMDB56233
Set type: metabolite
Association: protein-metabolite associations by manual literature curation
Measurement: association by literature curation

Genes (108):
AGK, AKAP13, ARAF, ARHGAP29, ARHGAP45, ARHGEF2, ARHGEF28, AWAT1, AWAT2, BRAF, CDC42BPA, CDC42BPB, CDC42BPG, CDIPT, CDS1, CDS2, CEL, CHPT1, CIT, DAGLA, DAGLB, DEF8, DGAT1, DGAT2, DGAT2L6,
DGKA, DGKB, DGKD, DGKE, DGKG, DGKH, DGKI, DGKK, DGKQ, GAL3ST1, GMIP, KSR1, KSR2, LIPC, LIPE, LIPF, LIPG, LPL, MOGAT1, MOGAT2, MOGAT3, MYO9B, PCYT1A, PGS1, PITPNM1,
PLCB1, PLCB2, PLCB3, PLCB4, PLCD1, PLCD3, PLCD4, PLCE1, PLCG1, PLCG2, PLCH1, PLCH2, PLCZ1, PLEKHM1, PLEKHM3, PLPP1, PLPP2, PLPP3, PNLIP, PNLIPRP1, PNLIPRP2, PNLIPRP3, PNPLA2, PNPLA3, PNPLA4,
PRKCA, PRKCB, PRKCD, PRKCE, PRKCG, PRKCH, PRKCI, PRKCQ, PRKCZ, PRKD1, PRKD2, PRKD3, RAF1, RAPGEF2, RASGRP1, RASGRP2, RASGRP4, RASSF1, ROCK1, ROCK2, SGMS1, SGMS2, SLC27A1, STAC3, TNS2,
TRPC3, TRPC6, TRPC7, UNC13A, UNC13B, UNC13C, VAV2, VAV3
